# CHEMBL146240

Organism: Homo sapiens
Source: DSigDB
Evidence: Therapeutic Target Database

Agonist (2):
- CHRM2 (cholinergic receptor muscarinic 2)
- CHRM4 (cholinergic receptor muscarinic 4)

Antagonist (1):
CHRM3

Inhibitor (1):
- ALOX5 (arachidonate 5-lipoxygenase)
